Organism: Mus musculus
Source: Alliance of Genome Resources disease annotations
Evidence codes: IEA electronic annotation

Associated genes (10):
- Cd163 (CD163 antigen): marker via orthology, IEA based on CD163 (Hsa)
- Itgb3 (integrin beta 3): marker via orthology, IEA based on ITGB3 (Hsa)
- Alb (albumin): marker via orthology, IEA based on ALB (Hsa)
- Il1rl1 (interleukin 1 receptor-like 1): marker via orthology, IEA based on IL1RL1 (Hsa)
- Il33 (interleukin 33): marker via orthology, IEA based on IL33 (Hsa)
- Il2ra (interleukin 2 receptor, alpha chain): marker via orthology, IEA based on IL2RA (Hsa)
- Ifng (interferon gamma): marker via orthology, IEA based on IFNG (Hsa)
- Apoc3 (apolipoprotein C-III): marker via orthology, IEA based on APOC3 (Hsa)
- H2-Eb1 (histocompatibility 2, class II antigen E beta): implicated via orthology, IEA based on HLA-DRB1 (Hsa), HLA-DRB5 (Hsa)
- H2-Eb2 (histocompatibility 2, class II antigen E beta2): implicated via orthology, IEA based on HLA-DRB1 (Hsa), HLA-DRB5 (Hsa)

Further genes annotated to more specific terms (1):
- Foxp3 (forkhead box P3)

Disease: Hantavirus hemorrhagic fever with renal syndrome
A viral infectious disease that is a hemorrhagic fever, located in kidney, has material basis in Orthohantavirus dobravaense, Orthohantavirus hantanense, Orthohantavirus puumalaense, or Orthohantavirus seoulense, which are carried and transmitted by rodents. The infection has symptom headache, has symptom fever, has symptom muscle pains, has symptom facial flush, has symptom petechiae, has symptom proteinuria, and has symptom renal failure.
Identifier: DOID:11266
Synonyms: epidemic hemorrhagic fever; hemorrhagic fever renal syndrome; hemorrhagic fever with renal syndrome; hemorrhagic nephroso nephritis; hemorrhagic nephrosonephritis; HFRS
Parent terms: is a syndrome; is a kidney disease; is a Viral Hemorrhagic Fevers; is a Hantavirus Infections
Child terms with annotated genes: Korean hemorrhagic fever (2)
